PUERARIN
Homo sapiens, Probes & Drugs

Targets (4):
- ALDH1A1 (aldehyde dehydrogenase 1 family member A1): biochemical pActivity 4.5
- HPGD (15-hydroxyprostaglandin dehydrogenase): biochemical pActivity 4.6
- HSD17B10 (hydroxysteroid 17-beta dehydrogenase 10): biochemical pActivity 4.5
- KDM4E (lysine demethylase 4E): biochemical pActivity 4.55
